Gene list: eye-antennal disc development (GO:0035214)
Species: Drosophila melanogaster
Database: FlyEnrichr library GO Biological Process GeneRIF
Set type: genes linked to the term through PubMed papers that mention both

Genes (9):
dpp Dsor1 ey eya hb hth RasGAP1 sd yki
